Structure: adult leg muscle
Species: Drosophila melanogaster
Database: Alliance of Genome Resources curated wild-type expression
Description: Muscle involved in moving a leg. Some of these are found within the leg and others are attached to the thoracic body wall (Cheong et al., 2024).
Identifier: FBbt:00053096
Parent terms: is a adult somatic muscle of thorax
Child terms with annotated genes: leg flexor muscle (2); leg extensor muscle (15); leg muscle of body wall (21); muscle cell of adult leg muscle (26); leg muscle of leg (9); leg depressor muscle (15); leg levator muscle (2); adult prothoracic leg muscle (8); adult mesothoracic leg muscle (14)

Genes expressed here (3):
- dpr17 (defective proboscis extension response 17): (adult stage, in situ reporter) PMID:30714901
- dpr10 (defective proboscis extension response 10): (adult stage, in situ reporter) PMID:30714901
- DIP-epsilon (Dpr-interacting protein epsilon): (adult stage, in situ reporter) PMID:30714901

Further genes annotated to more specific terms (27):
Mef2, Cyt-b5-r, Oamb, salm, Sh, nrv1, dlg1, dsx, Pak, Tig, Mhc, Fas2, b, ewg, GluRIIA, sd, Octbeta2R, Zasp66, Dgk, Act79B, TpnC41C, RyR, Scp1, Zasp52, Csp,
Syt1, lbe
